Organism: Homo sapiens
Source: ChEA3 tissue library, urinary
Content: genes co-expressed with the factor in samples of this tissue

Co-expressed genes (300):
CNOT3, SF1, RNF44, ATN1, UBAP2L, PCIF1, GNAS, SUPT6H, CPSF7, CRTC2, NCOA5, ATXN2L, MBD6, NRF1, FGD1, SP2, ZNF777, FBRS, MEN1, CASC3, SF3B2, CLK2, UNK, TBC1D22B, GSK3A,
GBF1, RP11-834C11.12, HNRNPUL1, SMG7, SF3A1, PIANP, OTUD5, NFYC, BCL9, ZNF653, SNRNP200, SMARCD1, USP21, BCORL1, CLASRP, MED12, ZNF821, GDI1, MED25, HNRNPUL2-BSCL2, YBX1, MAST2, DCAF15, ZMYM3, SOX12,
SF3A2, PI4KA, FOXJ2, HNRNPUL2, MAPK7, RELA, MTA1, PTBP1, LSM14B, SRF, BAG6, BRSK1, U2AF2, HNRNPD, PURG, SETD1A, SUFU, SYNGAP1, RANBP10, SAP130, HNRNPH3, ANKRD13B, TAB2, GPATCH8, ZBTB12,
PLCG1, ATXN7L2, SYVN1, PRCC, SMARCA4, HNRNPM, FAM193B, ACIN1, FOXP4, TBKBP1, HNRNPAB, ZNF592, MLLT1, TOP1, RP4-740C4.5, ANKHD1-EIF4EBP3, CARM1, TRIM3, RXRB, DUSP8P1, TMEM94, XRCC1, NMT1, DENND4B, AKIRIN2,
WAC, NLGN2, KHSRP, INPPL1, DXO, FZD2, SSBP3, NXF1, H1-10, MED24, PPP5C, BRPF1, SMARCB1, DYRK1B, SPINDOC, BRD4, UBE2Q1, PHF2, UBQLN4, MSL1, PBX2, MLF2, SMARCD3, SRRT, CNIH2,
GIT1, UBTF, FBRSL1, PTPN23, KCTD17, HOXC4, REM2, WHRN, CPSF1, NAA80, KAT2A, PRR14, CCNK, STRN4, RCE1, HNRNPA2B1, ZMIZ1, SRCAP, UBE2R2, HDAC5, TCF3, MAP2K7, SYMPK, GLI2, ATP13A1,
ATAT1, MINK1, CIZ1, TAF4, ARID1A, ADGRL1, KDM6B, DVL2, HNRNPA0, BRD8, AKAP8L, CTCF, DVL3, KAT5, NEO1, SUGP1, BICRA, HNRNPL, SLITRK3, SBK1, IKZF4, KLHL17, BRD1, MED1, RAVER1,
ZFAND3, PITPNA, HPCA, MARK2, SEC24C, PRKACA, TMEM39B, AUTS2, WIZ, CIC, MEF2D, SAMD1, IFFO1, ZNF362, PCGF2, GSTT2B, SMPD4, SPATA2, NCDN, CREBBP, FAM171A2, LRP4, TNRC6C, EIF3EP1, CYP2D7,
SART1, RFX1, WBP11, PHF21A, QSOX2, YBX1P1, PAQR9, PHC1P1, SZRD1, RNF214, CDK11B, JUN, FXR2, RPSAP53, HNRNPF, PRRC2A, PAF1, CTD-2410N18.5, SEC61A2, CACNB1, MAML1, RPS10-NUDT3, LDB1, KLC2, UBA52P6,
NT5M, CNTROB, PTMS, POLDIP3, ST3GAL3, RBM10, SRRM2, RPL3P2, HOXB8, SIN3A, BRD2, AAAS, CDK16, SYS1-DBNDD2, ZNF775, CTC-448F2.3, BAZ2A, GGA3, RP11-651P23.4, CTD-2313D3.1, BCL7A, SRR, TMPOP2, RANP4, EIF4BP7,
NUS1P1, ZNF423, AMBRA1, RARA, DLX6, DROSHA, ILF3, GOLM2P1, CRIP3, MARCKSL1, INTS4P2, ZNF579, PI4KB, SRRM1, ENSAP2, BNIP3P1, EHMT2, PATZ1, ACTBP2, MAP2K5, TCF20, POLR2A, HNRNPA1P8, LRRC4B, DTX3,
COLGALT2, CBX3P4, SPSB4, CSK, DLG4, SMO, ATP2A2, GKAP1, ERF, RP11-697E2.7, CTB-52I2.4, EIF4A1P10, WASH4P, GLYR1, ARHGAP39, TUBB8, PPP2CA, AC006116.22, RNF220, PPRC1, RBM14, CBFA2T3, HMGN2P22, EEF1A1P38, RP11-356M20.1

Transcription factor: ZNF384 (zinc finger protein 384)
